Disease: autosomal dominant intellectual developmental disorder 21
Species: Danio rerio
Database: Alliance of Genome Resources disease annotations
Description: An autosomal dominant intellectual developmental disorder that has material basis in an autosomal dominant mutation of the CTCF gene on chromosome 16q22.1.
Identifier: DOID:0070051
Synonyms: autosomal dominant mental retardation 21; autosomal dominant non-syndromic intellectual disability 21; CTCF-RELATED CONDITION; CTCF-RELATED DISORDER; CTCF-RELATED NEURODEVELOPMENTAL DISORDER; INTELLECTUAL DISABILITY-FEEDING DIFFICULTIES-DEVELOPMENTAL DELAY-MICROCEPHALY SYNDROME
Parent terms: is a autosomal dominant intellectual developmental disorder
Evidence codes: IEA electronic annotation

Associated genes (1):
- ctcf (CCCTC-binding factor (zinc finger protein)): implicated via orthology, IEA based on CTCF (Dme), CTCF (Hsa)
